# excretory cell (part 2 of 2)

Organism: Caenorhabditis elegans
Source: Alliance of Genome Resources curated wild-type expression

H-shaped cell associated with the excretory system, largest cell in C. elegans.

Genes expressed here, continued:
- nhr-43: (Nematoda Life Stage, in situ reporter) PMID:17244357; (Nematoda Life Stage, in situ reporter) PMID:16777607
- nhr-57: (Nematoda Life Stage, in situ reporter) PMID:17244357
- nhr-58: (Nematoda Life Stage, in situ reporter) PMID:17244357
- nhr-62: (Nematoda Life Stage, in situ reporter) PMID:23935515
- nhr-65: (Nematoda Life Stage, in situ reporter) PMID:17244357
- nhr-67 (Nuclear hormone receptor family member nhr-67): (Nematoda Life Stage, in situ reporter) PMID:19641012
- nhr-91: (Nematoda Life Stage, in situ reporter) PMID:14738886
- nhx-5: (Nematoda Life Stage, in situ reporter) PMID:12021279
- nhx-9: (Nematoda Life Stage, in situ reporter) PMID:12021279
- nifk-1: (Nematoda Life Stage, in situ reporter) PMID:15338614
- nog-1: (Nematoda Life Stage, in situ reporter) PMID:24552710
- npr-1: (Nematoda Life Stage, in situ reporter) PMID:12410311
- nra-4: (Nematoda Life Stage, in situ reporter) PMID:15338614
- nrd-1: (Nematoda Life Stage, in situ reporter) PMID:15338614
- nrfl-1 (Na(+)/H(+) exchange regulatory cofactor-like protein nrfl-1): (Nematoda Life Stage, in situ reporter) PMID:15338614
- nsy-4 (Clc-like protein): (L1 larva Ce, in situ reporter) PMID:16880124; (2-fold embryo Ce, in situ reporter) PMID:16880124
- paa-1: (Nematoda Life Stage, in situ reporter) PMID:15338614
- pacs-1: (Nematoda Life Stage, in situ reporter) PMID:16049479
- pad-1 (Protein pad-1): (Nematoda Life Stage, in situ reporter) PMID:15338614
- pad-2: (Nematoda Life Stage, in situ reporter) PMID:15338614
- par-3: (Nematoda Life Stage, in situ reporter) PMID:25102190
- par-6: (Nematoda Life Stage, immunohistochemistry) PMID:25102190
- pck-3: (Nematoda Life Stage, immunohistochemistry) PMID:25102190
- pfd-1: (Nematoda Life Stage, in situ reporter) PMID:21611156; (Nematoda Life Stage, in situ reporter) PMID:15338614
- pgp-11: (Nematoda Life Stage, in situ reporter) PMID:15522294; (Nematoda Life Stage, in situ reporter) PMID:15338614
- pgp-12: (Nematoda Life Stage, in situ reporter) PMID:15522294; (Nematoda Life Stage, in situ reporter) PMID:16159881; 2 more
- pgp-3: (Nematoda Life Stage, immunohistochemistry) PMID:7743993; (Nematoda Life Stage, in situ reporter) PMID:15338614; 1 more
- pgp-4: (Nematoda Life Stage, in situ reporter) PMID:15338614; (Nematoda Life Stage, in situ reporter) PMID:15522294
- phac-1: (Nematoda Life Stage, in situ reporter) PMID:15338614
- phy-2: (Nematoda Life Stage, in situ reporter) PMID:15781453
- pigv-1: (Nematoda Life Stage, in situ reporter) PMID:25807459
- pinn-1: (Nematoda Life Stage, in situ reporter) PMID:15338614
- plep-1: (Nematoda Life Stage, in situ reporter) PMID:26455306
- plr-1: (Nematoda Life Stage, in situ reporter) PMID:25448694
- plx-2: (Nematoda Life Stage, in situ reporter) PMID:15030761
- ppk-2: (Nematoda Life Stage, in situ reporter) PMID:15338614
- pptr-1: (Nematoda Life Stage, in situ reporter) PMID:15338614
- pqbp-1.1 (WW domain-containing protein): (Nematoda Life Stage, in situ reporter) PMID:15338614
- prel-1: (Nematoda Life Stage, in situ reporter) PMID:15338614
- pros-1: (Nematoda Life Stage, in situ reporter) PMID:26024448; (Nematoda Life Stage, in situ reporter) PMID:23334499; 2 more
- pxn-1: (Nematoda Life Stage, in situ reporter) PMID:25475546
- R07E5.4: (Nematoda Life Stage, in situ reporter) PMID:15338614
- R07E5.7: (Nematoda Life Stage, in situ reporter) PMID:21611156; (Nematoda Life Stage, in situ reporter) PMID:15338614
- R11.3: (Nematoda Life Stage, in situ reporter) PMID:15338614
- R12C12.6: (Nematoda Life Stage, in situ reporter) PMID:11997343
- R13H4.5: (Nematoda Life Stage, in situ reporter) PMID:11997343
- rab-19: (Nematoda Life Stage, in situ reporter) PMID:24098140
- rab-6.2: (Nematoda Life Stage, in situ reporter) PMID:15338614
- ral-1: (Nematoda Life Stage, in situ reporter) PMID:15338614
- rap-2: (Nematoda Life Stage, in situ reporter) PMID:15338614
- rbm-28: (Nematoda Life Stage, in situ reporter) PMID:15338614
- rcan-1: (Nematoda Life Stage, in situ reporter) PMID:27871170
- rcat-1: (Nematoda Life Stage, in situ reporter) PMID:17244357
- rer-1: (Nematoda Life Stage, in situ reporter) PMID:15338614
- rgl-1: (Nematoda Life Stage, in situ reporter) PMID:15338614
- rgs-1: (Nematoda Life Stage, in situ reporter) PMID:15338614
- rhr-1: (Nematoda Life Stage, in situ reporter) PMID:15338614
- ric-19: (Nematoda Life Stage, in situ reporter) PMID:11029035
- rig-4: (Nematoda Life Stage, in situ reporter) PMID:19341471
- rpl-10L: (Nematoda Life Stage, in situ reporter) PMID:11997343
- rpl-12: (Nematoda Life Stage, in situ reporter) PMID:15338614
- rpl-19: (Nematoda Life Stage, in situ reporter) PMID:15338614
- rpl-23: (Nematoda Life Stage, in situ reporter) PMID:15338614
- rpl-24: (Nematoda Life Stage, in situ reporter) PMID:15338614
- rpl-32 (60S ribosomal protein L32): (Nematoda Life Stage, in situ reporter) PMID:15338614
- rpl-34: (Nematoda Life Stage, in situ reporter) PMID:15338614
- rpl-7A (Large ribosomal subunit protein eL8): (Nematoda Life Stage, in situ reporter) PMID:15338614
- rpl-9: (Nematoda Life Stage, in situ reporter) PMID:15338614
- rplp-2.2: (Nematoda Life Stage, in situ reporter) PMID:11997343
- rpn-10: (Nematoda Life Stage, in situ reporter) PMID:26828939
- rpn-5: (Nematoda Life Stage, in situ reporter) PMID:15338614
- rpn-7: (Nematoda Life Stage, in situ reporter) PMID:15338614
- rpn-8: (Nematoda Life Stage, in situ reporter) PMID:15338614
- rps-17: (Nematoda Life Stage, in situ reporter) PMID:15338614
- rps-21: (Nematoda Life Stage, in situ reporter) PMID:15338614
- rps-23: (Nematoda Life Stage, in situ reporter) PMID:15338614
- rps-27: (Nematoda Life Stage, in situ reporter) PMID:15338614
- rps-29 (Small ribosomal subunit protein uS14): (Nematoda Life Stage, in situ reporter) PMID:15338614
- rrc-1: (Nematoda Life Stage, in situ reporter) PMID:17434147
- rrf-3: (Nematoda Life Stage, in situ reporter) PMID:15338614
- sahd-1: (Nematoda Life Stage, in situ reporter) PMID:15338614
- scav-3: (Nematoda Life Stage, in situ reporter) PMID:15338614
- scyl-1: (Nematoda Life Stage, in situ reporter) PMID:32314960
- sdha-1: (Nematoda Life Stage, in situ reporter) PMID:15338614
- sdhb-1: (Nematoda Life Stage, in situ reporter) PMID:15338614
- sel-9 (Suppressor/enhancer of lin-12 protein 9): (Nematoda Life Stage, in situ reporter) PMID:15338614
- set-17: (Nematoda Life Stage, in situ reporter) PMID:11997343
- sft-4: (Nematoda Life Stage, in situ reporter) PMID:15338614
- sftb-2: (Nematoda Life Stage, in situ reporter) PMID:15338614
- siah-1: (Nematoda Life Stage, in situ reporter) PMID:15338614
- sin-3: (Nematoda Life Stage, in situ reporter) PMID:15338614
- sir-2.2: (Nematoda Life Stage, in situ reporter) PMID:15338614
- slc-9B.1: (Nematoda Life Stage, in situ reporter) PMID:11997343
- sma-1: (Nematoda Life Stage, RNA in situ) PMID:9570773
- sma-5: (Nematoda Life Stage, in situ reporter) PMID:15944183
- sma-9: (Nematoda Life Stage, in situ reporter) PMID:14627718
- smf-1: (Nematoda Life Stage, in situ reporter) PMID:19785996
- smf-3: (Nematoda Life Stage, in situ reporter) PMID:19785996
- smk-1: (Nematoda Life Stage, in situ reporter) PMID:15338614
- smn-1 (Tudor domain-containing protein): (Nematoda Life Stage, in situ reporter) PMID:10545592
- snf-12 (Sodium-dependent transporter snf-12): (Nematoda Life Stage, in situ reporter) PMID:21575913
- snf-3: (Nematoda Life Stage, in situ reporter) PMID:15338614
- snr-5: (Nematoda Life Stage, in situ reporter) PMID:15338614
- snrp-200: (Nematoda Life Stage, in situ reporter) PMID:11997343
- spe-21: (Nematoda Life Stage, in situ reporter) PMID:17244357
- spin-1: (Nematoda Life Stage, in situ reporter) PMID:15338614
- spot-1: (Nematoda Life Stage, in situ reporter) PMID:15338614
- srab-14: (Nematoda Life Stage, in situ reporter) PMID:15338614
- srm-3 (Serpentine Receptor, class M): (Nematoda Life Stage, in situ reporter) PMID:29293491
- srr-4: (Nematoda Life Stage, in situ reporter) PMID:29293491
- srr-6: (Nematoda Life Stage, in situ reporter) PMID:15338614
- srr-8: (Nematoda Life Stage, in situ reporter) PMID:29293491
- srv-1: (Nematoda Life Stage, in situ reporter) PMID:29293491; (Nematoda Life Stage, in situ reporter) PMID:15338614
- sulp-1: (Nematoda Life Stage, in situ reporter) PMID:15814591
- sulp-4: (Nematoda Life Stage, in situ reporter) PMID:15814591
- sulp-5: (Nematoda Life Stage, in situ reporter) PMID:15814591; (Nematoda Life Stage, in situ reporter) PMID:15338614
- sulp-8: (Nematoda Life Stage, in situ reporter) PMID:15814591
- sur-5: (Nematoda Life Stage, in situ reporter) PMID:9671465
- sur-6: (Nematoda Life Stage, in situ reporter) PMID:15338614
- svh-2 (Tyrosine-protein kinase receptor svh-2): (Nematoda Life Stage, in situ reporter) PMID:11997343
- svh-5: (Nematoda Life Stage, in situ reporter) PMID:17244357; (Nematoda Life Stage, in situ reporter) PMID:15338614
- T04B8.5: (Nematoda Life Stage, in situ reporter) PMID:15338614
- T28C6.7: (Nematoda Life Stage, in situ reporter) PMID:15338614
- T28H11.8: (Nematoda Life Stage, in situ reporter) PMID:17244357
- tap-1: (Nematoda Life Stage, in situ reporter) PMID:15338614
- tat-2: (Nematoda Life Stage, in situ reporter) PMID:19662161
- tbb-2: (Nematoda Life Stage, in situ reporter) PMID:15338614
- top-1: (Nematoda Life Stage, in situ reporter) PMID:22452997; (Nematoda Life Stage, immunohistochemistry) PMID:22452997
- tra-3: (Nematoda Life Stage, in situ reporter) PMID:22479198
- tra-4 (Zinc finger protein tra-4): (Nematoda Life Stage, in situ reporter) PMID:17244357
- tre-4: (Nematoda Life Stage, in situ reporter) PMID:15338614
- tsn-1: (Nematoda Life Stage, in situ reporter) PMID:15338614
- ttc-7: (Nematoda Life Stage, in situ reporter) PMID:15338614
- ttyh-1: (Nematoda Life Stage, in situ reporter) PMID:15338614
- twk-36: (Nematoda Life Stage, in situ reporter) PMID:11301195
- uaf-2: (Nematoda Life Stage, in situ reporter) PMID:15338614
- ucr-2.2: (Nematoda Life Stage, in situ reporter) PMID:15338614
- uggt-1: (Nematoda Life Stage, in situ reporter) PMID:15338614
- ugt-61: (Nematoda Life Stage, in situ reporter) PMID:15338614
- ugt-8: (Nematoda Life Stage, in situ reporter) PMID:15338614
- uig-1: (Nematoda Life Stage, in situ reporter) PMID:15338614
- unc-115: (Nematoda Life Stage, in situ reporter) PMID:9728919
- unc-53: (Nematoda Life Stage, immunohistochemistry) PMID:19168673; (Nematoda Life Stage, in situ reporter) PMID:19168673; 1 more
- unc-71: (Nematoda Life Stage, in situ reporter) PMID:12783787
- unc-73: (Nematoda Life Stage, in situ reporter) PMID:9529254
- vav-1: (Nematoda Life Stage, in situ reporter) PMID:15338614
- vha-1: (Nematoda Life Stage, RNA in situ) PMID:22426883; (Nematoda Life Stage, in situ reporter) PMID:9305897
- vha-11: (Nematoda Life Stage, immunohistochemistry) PMID:10846178; (Nematoda Life Stage, in situ reporter) PMID:9712884
- vha-12 (V-type proton ATPase subunit B 1): (Nematoda Life Stage, in situ reporter) PMID:15338614; (Nematoda Life Stage, in situ reporter) PMID:22426883
- vha-13: (Nematoda Life Stage, in situ reporter) PMID:15338614
- vha-16: (Nematoda Life Stage, in situ reporter) PMID:15338614
- vha-17 (V-type proton ATPase subunit e): (Nematoda Life Stage, immunohistochemistry) PMID:15866168
- vha-19: (Nematoda Life Stage, in situ reporter) PMID:22768351
- vha-2: (Nematoda Life Stage, in situ reporter) PMID:9305897
- vha-20: (adult Ce, in situ reporter) PMID:26667573; (larva Ce, in situ reporter) PMID:26667573
- vha-3: (Nematoda Life Stage, in situ reporter) PMID:9712884
- vha-4: (Nematoda Life Stage, in situ reporter) PMID:9305897
- vha-5 (V-type proton ATPase 116 kDa subunit a 2): (Nematoda Life Stage, RNA in situ) PMID:11110798; (Nematoda Life Stage, in situ reporter) PMID:11441002; 2 more
- vha-6: (Nematoda Life Stage, in situ reporter) PMID:28696216
- vha-8: (Nematoda Life Stage, immunohistochemistry) PMID:16684534; (Nematoda Life Stage, immunohistochemistry) PMID:12853134; 4 more
- vig-1: (Nematoda Life Stage, in situ reporter) PMID:15338614
- vps-37: (Nematoda Life Stage, in situ reporter) PMID:15338614
- vps-52: (Nematoda Life Stage, in situ reporter) PMID:15338614
- vtip-1: (Nematoda Life Stage, in situ reporter) PMID:15338614
- W09C5.1: (Nematoda Life Stage, in situ reporter) PMID:15338614; (Nematoda Life Stage, in situ reporter) PMID:21611156
- wnk-1: (Nematoda Life Stage, in situ reporter) PMID:11997343; (Nematoda Life Stage, in situ reporter) PMID:17596296
- xdh-1: (Nematoda Life Stage, in situ reporter) PMID:32009302
- Y18D10A.23: (Nematoda Life Stage, in situ reporter) PMID:11997343
- Y47G6A.7: (Nematoda Life Stage, in situ reporter) PMID:15338614
- Y48A6B.8: (Nematoda Life Stage, in situ reporter) PMID:15338614
- Y53C12B.1: (Nematoda Life Stage, in situ reporter) PMID:15338614
- Y54G2A.18: (Nematoda Life Stage, in situ reporter) PMID:15338614
- Y70G10A.3: (Nematoda Life Stage, in situ reporter) PMID:11997343
- yop-1: (Nematoda Life Stage, in situ reporter) PMID:21611156; (Nematoda Life Stage, in situ reporter) PMID:15338614
- ZK795.3: (Nematoda Life Stage, in situ reporter) PMID:15877817; (Nematoda Life Stage, in situ reporter) PMID:15338614

Further genes annotated to more specific terms (54):
- sek-1 (Dual specificity mitogen-activated protein kinase kinase sek-1)
- unc-80 (Protein unc-80)
- rdy-2 (MARVEL domain-containing protein)
- sec-8 (Exocyst complex component 4)
- sec-10 (Exocyst complex component 5)
- lim-8 (PDZ domain-containing protein)
- crml-1 (CARMIL pleckstrin homology domain-containing protein)
- hsp-16.21 (SHSP domain-containing protein)
- mca-1 (Plasma membrane calcium-transporting ATPase mca-1)
- unc-23 (BAG domain-containing protein)
- rsd-3 (ENTH domain-containing protein)
- exc-4 (Chloride intracellular channel exc-4)
- sec-5 (Exocyst complex component 2)
- paqr-1 (Adiponectin receptor protein 1;Progestin and adipoQ receptor-like protein 1)
- lin-3 (EGF-like domain-containing protein;Protein lin-3)
- sphk-1 (Sphingosine kinase 1)
- lam-3 (Laminin subunit alpha lam-3)
- hmit-1.2 (Proton myo-inositol cotransporter hmit-1.2)
- lim-9 (LIM domain protein;LIM zinc-binding domain-containing protein;Protein espinas)
- daf-6 (SSD domain-containing protein)
- phb-2 (Mitochondrial prohibitin complex protein 2)
- mir-241 (ncRNA)
- mir-34 (ncRNA)
- sid-3 (Tyrosine-protein kinase sid-3)
- akt-2 (Serine/threonine-protein kinase akt-2)
- strd-1 (STE20-related kinase adapter protein strd-1)
- wts-1 (Serine/threonine-protein kinase WARTS homolog)
- exc-9 (Cysteine-rich protein 1)
- unc-2 (Voltage-dependent calcium channel type A subunit alpha-1)
- dex-1 (Dendrite extension defective protein 1)
- ife-2 (Eukaryotic translation initiation factor 4E-2)
- exc-1 (IRG-type G domain-containing protein)
- C14A4.12 (Phosphatidylinositol-glycan biosynthesis class W protein)
- sec-15 (Exocyst complex component 6)
- phb-1 (Mitochondrial prohibitin complex protein 1)
- egl-26 (Egg-laying defective protein 26)
- mdt-28 (Coiled-coil domain-containing protein mdt-28)
- unc-5 (Netrin receptor unc-5)
- akt-1 (Serine/threonine-protein kinase akt-1)
- fln-2 (Calponin-homology (CH) domain-containing protein;Filamin-A;ZM domain-containing protein)
- sca-1 (Calcium-transporting ATPase)
- rfip-1 (FIP-RBD domain-containing protein)
- smp-1 (Sema domain-containing protein;Semaphorin-1A)
- drr-2 (RRM domain-containing protein)
- hgrs-1 (Hepatocyte growth factor-regulated tyrosine kinase substrate)
- gsr-1 (Glutathione reductase, mitochondrial)
- nra-2 (Nicalin)
- spon-1 (Spondin-1)
- gcy-20 (Receptor-type guanylate cyclase gcy-20)
- crb-3 (Syndecan)
- fahd-1 (Oxaloacetate tautomerase fahd-1, mitochondrial)
- glt-7 (Amino acid transporter)
- nab-1 (Neurabin-1)
- snap-29 (Soluble NSF attachment protein 29)

Identifier: WBbt:0005812
Parent terms: is a Cell; part of excretory system
Child terms with annotated genes: excretory canal (98)
